lumenal side of endoplasmic reticulum membrane
Saccharomyces cerevisiae S288C, Gene Ontology annotations

The leaflet of the endoplasmic reticulum membrane that faces the lumen, including any protein embedded in, attached to, or peripherally associated with it.

Identifier: GO:0098553
Parent terms: is a lumenal side of membrane; part of endoplasmic reticulum membrane
Aspect: cellular component
Evidence codes: IBA biological aspect of ancestor

Genes annotated directly (1):
- YPF1 (aspartic endopeptidase): is active in, IBA
